# steroid hormone binding

Organism: Caenorhabditis elegans
Source: Gene Ontology annotations
Aspect: molecular function
Evidence codes: IDA direct assay

Binding to a steroid hormone.

Genes annotated directly (3):
- nhr-121 (Nuclear hormone receptor family member nhr-121): enables, IDA (has input estrogen) PMID:17963693
- nhr-14 (Nuclear hormone receptor family member nhr-14): enables, IDA (has input estrogen) PMID:17963693
- nhr-69 (Nuclear hormone receptor family member nhr-69): enables, IDA (has input estrogen) PMID:17963693

Further genes annotated to more specific terms (1):
daf-12

Identifier: GO:1990239
Parent terms: is a steroid binding; is a hormone binding
Child terms with annotated genes: (25S)-Delta(4)-dafachronate binding (1); (25S)-Delta(7)-dafachronate binding (1)
